GRM8 (Homo sapiens): relations recorded in curated interaction databases

GRM8 interacts with DNAJC5 (IntAct/BioGRID) [PMID 29997244]; FLNA (HPRD) [PMID 11943148]; GPRASP1 (HPRD) [PMID 15452121]; MBP (BioGRID) [PMID 22968126]; PIAS1 (HPRD) [PMID 16144832]; PIAS2 (HPRD) [PMID 16144832].
GRM8 is in a complex with GRM2 (CORUM) [PMID 20826542]; GRM3 (CORUM) [PMID 20826542].